Phenotype: Cholelithiasis
Species: Homo sapiens
Database: Human Phenotype Ontology gene annotations
Description: Hard, pebble-like deposits that form within the gallbladder.
Identifier: HP:0001081
Synonyms: Gallstones
Parent terms: is a Abnormal gallbladder morphology
Child terms with annotated genes: Cholesterol gallstones (2); Pigment gallstones (3)

Genes with this phenotype in their diseases (87):
- KLF1 (KLF transcription factor 1): congenital dyserythropoietic anemia type IVb (OMIM:620969, 1/1)
- AIRE (autoimmune regulator): autoimmune polyendocrine syndrome type 1 (OMIM:240300, 11/34)
- HBB (hemoglobin subunit beta): Sickle cell anemia (ORPHA:232, occasional); Beta-thalassemia intermedia (ORPHA:231222, occasional); sickle cell disease (OMIM:603903)
- HOXA13 (homeobox A13): hand-foot-genital syndrome (OMIM:140000, 1/1)
- HIRA (histone cell cycle regulator): 22q11.2 deletion syndrome (ORPHA:567, occasional)
- KDM5C (lysine demethylase 5C): intellectual developmental disorder, X-linked, syndromic, Claes-Jensen type (OMIM:300534, 2/20)
- SLC4A1 (solute carrier family 4 member 1 (Diego blood group)): Hereditary spherocytosis (ORPHA:822, frequent); Dehydrated hereditary stomatocytosis (ORPHA:3202, frequent)
- CYP27A1 (cytochrome P450 family 27 subfamily A member 1): Cerebrotendinous xanthomatosis (ORPHA:909, occasional); cerebrotendinous xanthomatosis (OMIM:213700)
- PKLR (pyruvate kinase L/R): pyruvate kinase deficiency of red cells (OMIM:266200)
- PFKM (phosphofructokinase, muscle): glycogen storage disease VII (OMIM:232800)
- FKBP6 (FKBP prolyl isomerase family member 6 (inactive)): Williams syndrome (ORPHA:904, occasional)
- METTL27 (methyltransferase like 27): Williams syndrome (ORPHA:904, occasional)
- GNE (glucosamine (UDP-N-acetyl)-2-epimerase/N-acetylmannosamine kinase): Sialuria (ORPHA:3166, very frequent)
- DNAJC30 (DnaJ heat shock protein family (Hsp40) member C30): Williams syndrome (ORPHA:904, occasional)
- GPR101 (G protein-coupled receptor 101): Acromegaly (ORPHA:963, occasional)
- WDR83OS (WD repeat domain 83 opposite strand): neurodevelopmental disorder with variable familial hypercholanemia (OMIM:621016, 4/13)
- PEX19 (peroxisomal biogenesis factor 19): peroxisome biogenesis disorder 12A (Zellweger) (OMIM:614886)
- SCNN1G (sodium channel epithelial 1 subunit gamma): Generalized pseudohypoaldosteronism type 1 (ORPHA:171876, occasional)
- JMJD1C (jumonji domain containing 1C): 22q11.2 deletion syndrome (ORPHA:567, occasional)
- ASXL1 (ASXL transcriptional regulator 1): Bohring-Opitz syndrome (ORPHA:97297, very rare)
- AMACR (alpha-methylacyl-CoA racemase): Congenital bile acid synthesis defect type 4 (ORPHA:79095, occasional)
- RREB1 (ras responsive element binding protein 1): 22q11.2 deletion syndrome (ORPHA:567, occasional)
- CCDC47 (coiled-coil domain containing 47): trichohepatoneurodevelopmental syndrome (OMIM:618268, 2/4)
- EIF4H (eukaryotic translation initiation factor 4H): Williams syndrome (ORPHA:904, occasional)
- NEUROG3 (neurogenin 3): congenital malabsorptive diarrhea 4 (OMIM:610370, 1/3)
- ELN (elastin): Williams syndrome (ORPHA:904, occasional)
- GCGR (glucagon receptor): GCGR-related hyperglucagonemia (ORPHA:438274, frequent)
- GPI (glucose-6-phosphate isomerase): hemolytic anemia due to glucophosphate isomerase deficiency (OMIM:613470)
- UFD1 (ubiquitin recognition factor in ER associated degradation 1): 22q11.2 deletion syndrome (ORPHA:567, occasional)
- ABCB11 (ATP binding cassette subfamily B member 11): benign recurrent intrahepatic cholestasis type 2 (OMIM:605479)
- GYPC (glycophorin C (Gerbich blood group)): Hereditary elliptocytosis (ORPHA:288, very rare)
- STX1A (syntaxin 1A): Williams syndrome (ORPHA:904, occasional)
- EPB42 (erythrocyte membrane protein band 4.2): Hereditary spherocytosis (ORPHA:822, frequent)
- CLIP2 (CAP-Gly domain containing linker protein 2): Williams syndrome (ORPHA:904, occasional)
- TCF4 (transcription factor 4): Primary sclerosing cholangitis (ORPHA:171, occasional)
- ANK1 (ankyrin 1): hereditary spherocytosis type 1 (OMIM:182900); Hereditary spherocytosis (ORPHA:822, frequent)
- COMT (catechol-O-methyltransferase): 22q11.2 deletion syndrome (ORPHA:567, occasional)
- EPB41 (erythrocyte membrane protein band 4.1): Hereditary elliptocytosis (ORPHA:288, very rare)
- TFE3 (transcription factor binding to IGHM enhancer 3): intellectual developmental disorder, X-linked, syndromic, with pigmentary mosaicism and coarse facies (OMIM:301066, 2/2)
- TPI1 (triosephosphate isomerase 1): triosephosphate isomerase deficiency (OMIM:615512)
- UROS (uroporphyrinogen III synthase): congenital erythropoietic porphyria (OMIM:263700)
- MST1 (macrophage stimulating 1): Primary sclerosing cholangitis (ORPHA:171, occasional)
- SMPD1 (sphingomyelin phosphodiesterase 1): Chronic visceral acid sphingomyelinase deficiency (ORPHA:77293, very rare)
- TMEM270 (transmembrane protein 270): Williams syndrome (ORPHA:904, occasional)
- NCF1 (neutrophil cytosolic factor 1): Williams syndrome (ORPHA:904, occasional)
- PKHD1 (PKHD1 ciliary IPT domain containing fibrocystin/polyductin): Caroli disease (ORPHA:53035, occasional)
- GTF2IRD2 (GTF2I repeat domain containing 2): Williams syndrome (ORPHA:904, occasional)
- SPTA1 (spectrin alpha, erythrocytic 1): Hereditary spherocytosis (ORPHA:822, frequent); Hereditary elliptocytosis (ORPHA:288, very rare)
- BAZ1B (bromodomain adjacent to zinc finger domain 1B): Williams syndrome (ORPHA:904, occasional)
- MED25 (mediator complex subunit 25): Basel-Vanagaite-Smirin-Yosef syndrome (ORPHA:464738, occasional)
- VPS37D (VPS37D subunit of ESCRT-I): Williams syndrome (ORPHA:904, occasional)
- FECH (ferrochelatase): protoporphyria, erythropoietic, 1 (OMIM:177000); Autosomal erythropoietic protoporphyria (ORPHA:79278, occasional)
- MPV17 (mitochondrial inner membrane protein MPV17): mitochondrial DNA depletion syndrome 6 (hepatocerebral type) (OMIM:256810, 1/1)
- TBX1 (T-box transcription factor 1): 22q11.2 deletion syndrome (ORPHA:567, occasional); DiGeorge syndrome (OMIM:188400, 15/78)
- HK1 (hexokinase 1): non-spherocytic hemolytic anemia due to hexokinase deficiency (OMIM:235700)
- TBL2 (transducin beta like 2): Williams syndrome (ORPHA:904, occasional)
- SCNN1A (sodium channel epithelial 1 subunit alpha): Generalized pseudohypoaldosteronism type 1 (ORPHA:171876, occasional)
- ATP8B1 (ATPase phospholipid transporting 8B1): progressive familial intrahepatic cholestasis type 1 (OMIM:211600, 10/31)
- SEC23B (SEC23 homolog B, COPII component): congenital dyserythropoietic anemia type 2 (OMIM:224100)
- ALDOA (aldolase, fructose-bisphosphate A): glycogen storage disease due to aldolase A deficiency (OMIM:611881)
- LIMK1 (LIM domain kinase 1): Williams syndrome (ORPHA:904, occasional)
- GPR35 (G protein-coupled receptor 35): Primary sclerosing cholangitis (ORPHA:171, occasional)
- BUD23 (BUD23 rRNA methyltransferase and ribosome maturation factor): Williams syndrome (ORPHA:904, occasional)
- ITPR1 (inositol 1,4,5-trisphosphate receptor type 1): aniridia-cerebellar ataxia-intellectual disability syndrome (OMIM:206700, 1/1)
- KCNN4 (potassium calcium-activated channel subfamily N member 4): Dehydrated hereditary stomatocytosis (ORPHA:3202, frequent)
- GP1BB (glycoprotein Ib platelet subunit beta): 22q11.2 deletion syndrome (ORPHA:567, occasional)
- SCNN1B (sodium channel epithelial 1 subunit beta): Generalized pseudohypoaldosteronism type 1 (ORPHA:171876, occasional)
- VPS4A (vacuolar protein sorting 4 homolog A): cerebellar hypoplasia-intellectual disability-congenital microcephaly-dystonia-anemia-growth retardation syndrome (OMIM:619273, 1/5)
- ABCB4 (ATP binding cassette subfamily B member 4): Low phospholipid-associated cholelithiasis (ORPHA:69663, frequent); gallbladder disease 1 (OMIM:600803, 6/6)
- ALAS2 (5'-aminolevulinate synthase 2): X-linked erythropoietic protoporphyria (OMIM:300752, occasional)
- SEMA4D (semaphorin 4D): Primary sclerosing cholangitis (ORPHA:171, occasional)
- ABCG8 (ATP binding cassette subfamily G member 8): Gallbladder Disease 4 (OMIM:611465)
- UQCRFS1 (ubiquinol-cytochrome c reductase, Rieske iron-sulfur polypeptide 1): mitochondrial complex III deficiency, nuclear type 10 (OMIM:618775, 1/1)
- DMPK (DM1 protein kinase): myotonic dystrophy type 1 (OMIM:160900)
- SEC24C (SEC24 homolog C, COPII component): 22q11.2 deletion syndrome (ORPHA:567, occasional)
- SPTB (spectrin beta, erythrocytic): Hereditary spherocytosis (ORPHA:822, frequent); Hereditary elliptocytosis (ORPHA:288, very rare)
- AIP (AHR interacting HSP90 co-chaperone): Acromegaly (ORPHA:963, occasional)
- PAN2 (poly(A) specific ribonuclease subunit PAN2): developmental delay with variable cardiac and renal congenital anomalies and dysmorphic facies (OMIM:621384, 1/1)
- GBA1 (glucosylceramidase beta 1): Gaucher disease-ophthalmoplegia-cardiovascular calcification syndrome (ORPHA:2072, very rare); Gaucher disease type 1 (ORPHA:77259, occasional)
- ARVCF (ARVCF delta catenin family member): 22q11.2 deletion syndrome (ORPHA:567, occasional)
- BLVRA (biliverdin reductase A): hyperbiliverdinemia (OMIM:614156)
- SCARB2 (scavenger receptor class B member 2): Gaucher disease type 1 (ORPHA:77259, occasional)
- GTF2IRD1 (GTF2I repeat domain containing 1): Williams syndrome (ORPHA:904, occasional)
- GTF2I (general transcription factor IIi): Williams syndrome (ORPHA:904, occasional)
- MRPL39 (mitochondrial ribosomal protein L39): combined oxidative phosphorylation deficiency 59 (OMIM:620646, 1/3)
- RFC2 (replication factor C subunit 2): Williams syndrome (ORPHA:904, occasional)
- PIEZO1 (piezo type mechanosensitive ion channel component 1 (Er blood group)): dehydrated hereditary stomatocytosis with or without pseudohyperkalemia and/or perinatal edema (OMIM:194380, occasional); Dehydrated hereditary stomatocytosis (ORPHA:3202, frequent)

Further genes annotated to more specific terms (2):
CYP7A1, HGD
